Organism: Homo sapiens
Source: Enrichr library DisGeNET
Set type: genes associated with a disease
Resource: https://www.disgenet.org

Genes (214):
ABCA1, ABCB1, ABCC1, ABCD1, ABCG2, ABL1, ACSBG1, ADA, ADK, ALK, ARHGAP24, ASAH2, ATM, ATN1, B3GAT1, BAK1, BATF, BCL2, BCL2L1, BCL2L11, BCL3, BCL6, BCR, BLNK, BRAF,
CARD11, CASP8, CBL, CBLB, CCL17, CCL21, CCL22, CCL27, CCND1, CCR10, CD19, CD200, CD27, CD274, CD28, CD38, CD44, CD5L, CD69, CD81, CDK6, CDKN1B, CDKN2A, CEL, CLEC4D,
CNTN2, CTLA4, CXCL13, CXCR3, CXCR4, DAPK1, DCLRE1C, DIH1, DLL1, DLX2, DNMT1, EBI3, EBP, EIF2AK2, ERBB2, ERVK-20, ERVK-6, ERVW-1, ETV6, FAS, FASLG, FCER2, FCGR3A, FCGR3B, FGFR4,
FGR, FH, FOXO3, FSCN1, GEM, HLA-A, HLA-B, HLA-DRB1, HSP90AA1, ICAM1, IFNG, IGH, IGHV1-12, IGHV4-34, IGKV1-5, IGKV2-29, IGKV3-15, IGKV3-20, IGKV@, IGLV3-21, IKZF1, IL10, IL12A, IL13, IL17A,
IL18, IL18R1, IL1A, IL1B, IL2, IL2RA, IL2RB, IL4, IL5, IL6, IRF4, IRF8, ISG20, ITGAM, ITK, JAK2, KIR2DL2, KIR2DS3, KIR3DL1, KIT, KRT20, LAT, LCK, LGALS1, LIG4,
LMO2, LOC102723407, LPL, MARCKSL1, MCM4, MCU, MIR150, MIR155, MIR17, MIR17HG, MIR223, MIR26B, MME, MRC1, MS4A1, MSH2, MTHFR, MTOR, MTX1, MYC, MYD88, MYOD1, NCAM1, NFKB1, NKX2-5,
NPM1, NRAS, ORAI1, PARP9, PAX7, PDCD4, PDLIM7, PECAM1, PIK3CA, PIK3CB, PIK3CD, PIK3CG, PKLR, PLAAT4, POU2AF1, PRAME, PRDM1, PSMB6, PTPRC, RAPH1, RASSF1, RTEL1, S100A1, S100B, SATB1,
SGSM3, SH2D1A, SLC27A5, SLC35B2, SLC3A2, SOCS1, SPP1, STAT3, STIM1, SYK, TARP, TBC1D9, TCL1A, TCL1B, TGFB1, TNF, TNFAIP3, TNFRSF13B, TNFRSF13C, TNFRSF8, TNFSF10, TNFSF13B, TP53, TP73, TRAF1,
TRAF3, TRBV20OR9-2, TRG, TRGC1, TSC1, TYK2, UBE2B, USP9Y, WLS, XCL1, XIAP, XRCC5, YY1, ZAP70

Gene set: Lymphoproliferative Disorders
